# hereditary cryohydrocytosis with reduced stomatin

Organism: Homo sapiens
Source: GenCC gene-disease validity submissions

Genes (1):
- SLC2A1 (solute carrier family 2 member 1): supportive (autosomal dominant, Orphanet) PMID:21791420

Identifier: MONDO:0012143
